Relations of Homo sapiens TMEM72 in curated interaction databases, through Pathway Commons

TMEM72 interacts with APOB (BioGRID) [PMID 33961781]; ATP1A3 (BioGRID) [PMID 33961781]; BCL2L13 (IntAct/BioGRID) [PMID 32296183]; CAV2 (BioGRID) [PMID 33961781]; CDS2 (BioGRID) [PMID 33961781]; CERS4 (IntAct/BioGRID) [PMID 32296183]; DHRS7B (BioGRID) [PMID 33961781]; DNAJC11 (BioGRID) [PMID 33961781]; ENDOD1 (BioGRID) [PMID 33961781]; FAM209A (IntAct/BioGRID) [PMID 32296183]; FXYD6 (IntAct/BioGRID) [PMID 32296183]; GGCX (BioGRID) [PMID 33961781]; GJA8 (IntAct/BioGRID) [PMID 32296183]; IFITM3 (BioGRID) [PMID 33961781]; KDELR2 (BioGRID) [PMID 33961781]; KDELR3 (BioGRID) [PMID 33961781]; LCLAT1 (BioGRID) [PMID 33961781]; LENEP (IntAct/BioGRID) [PMID 32296183]; LPCAT3 (BioGRID) [PMID 33961781]; MGST3 (BioGRID) [PMID 33961781]; MS4A1 (IntAct/BioGRID) [PMID 32296183]; MT-ND1 (BioGRID) [PMID 33961781]; MT-ND5 (BioGRID) [PMID 33961781]; PEX3 (BioGRID) [PMID 33961781]; PIGY (IntAct/BioGRID) [PMID 32296183].
TMEM72 interacts with PTDSS2 (BioGRID) [PMID 33961781]; RER1 (BioGRID) [PMID 33961781]; SAMM50 (BioGRID) [PMID 33961781]; SFXN2 (BioGRID) [PMID 33961781]; SIGMAR1 (BioGRID) [PMID 33961781]; SLC1A1 (BioGRID) [PMID 33961781]; SLC25A15 (BioGRID) [PMID 33961781]; SLC35A5 (IntAct/BioGRID) [PMID 32296183]; SURF4 (BioGRID) [PMID 33961781]; SYNJ2BP (BioGRID) [PMID 33961781]; TMEM237 (IntAct/BioGRID) [PMID 32296183]; TMEM41B (BioGRID) [PMID 33961781]; TUBA1A (BioGRID) [PMID 33961781]; WFS1 (BioGRID) [PMID 33961781]; YIPF5 (BioGRID) [PMID 33961781].